Disease: Congenital adrenal hyperplasia
Species: Homo sapiens
Database: DisGeNET, curated associations
UMLS: C0001627
Class: Disease or Syndrome

Associated genes (9):
- CYP17A1 (cytochrome P450 family 17 subfamily A member 1): score 0.70; CTD, GENOMICS_ENGLAND; 1 papers
- CYP21A2 (cytochrome P450 family 21 subfamily A member 2): score 0.50; CTD; 2 papers
- HSD3B2 (hydroxy-delta-5-steroid dehydrogenase, 3 beta- and steroid delta-isomerase 2): score 0.50; CTD; 1 papers
- POR (cytochrome p450 oxidoreductase): score 0.46; CTD; 1 papers
- PDE8B (phosphodiesterase 8B): score 0.42; CTD; 1 papers
- PRKAR1A (protein kinase cAMP-dependent type I regulatory subunit alpha): score 0.40; CTD; 1 papers
- AVPR1A (arginine vasopressin receptor 1A): score 0.30; CTD; 1 papers
- AVPR2 (arginine vasopressin receptor 2): score 0.30; CTD; 1 papers
- HTR4 (5-hydroxytryptamine receptor 4): score 0.30; CTD; 1 papers
